Structure: embryonic segment anterior compartment
Species: Drosophila melanogaster
Database: Alliance of Genome Resources curated wild-type expression
Description: Anterior compartment of an embryonic segment.
Identifier: FBbt:00111533
Parent terms: is a developing embryonic structure; is a developmental compartment
Child terms with annotated genes: abdominal segment 1 anterior compartment (1); abdominal segment 2 anterior compartment (1); abdominal segment 3 anterior compartment (1); abdominal segment 4 anterior compartment (1); abdominal segment 5 anterior compartment (1); abdominal segment 6 anterior compartment (1); abdominal segment 7 anterior compartment (1); abdominal segment 8 anterior compartment (1); abdominal segment 9 anterior compartment (1); prothoracic segment anterior compartment (1); mesothoracic segment anterior compartment (1); metathoracic segment anterior compartment (1)

Genes expressed here (1):
- ci (cubitus interruptus): (embryonic stage 16, in situ reporter) PMID:16413529; (embryonic stage 15, in situ reporter) PMID:16413529

Further genes annotated to more specific terms (1):
T48
